# Rhinosinusitis

Organism: Homo sapiens
Source: miEAA, MNDR precursor

microRNAs (2):
hsa-mir-125b-1 hsa-mir-125b-2
